Organism: Homo sapiens
Source: Harmonizome dataset DISEASES Text-mining Gene-Disease Association Evidence Scores
Set type: disease
Association: gene-disease associations from automated text-mining of biomedical literature
Measurement: association by text-mining

Genes (77):
- REN (renin)
- ACE (angiotensin I converting enzyme)
- RCHY1 (ring finger and CHY zinc finger domain containing 1)
- NPPA (natriuretic peptide A)
- KNG1 (kininogen 1)
- SLC22A10 (solute carrier family 22 member 10 (gene/pseudogene))
- AGT (angiotensinogen)
- CLIP1 (CAP-Gly domain containing linker protein 1)
- PSMG4 (proteasome assembly chaperone 4)
- IRX2-DT (IRX2 divergent transcript)
- AGTR1 (angiotensin II receptor type 1)
- ADRB1 (adrenoceptor beta 1)
- NOS3 (nitric oxide synthase 3)
- ADM (adrenomedullin)
- SOD2 (superoxide dismutase 2)
- NF1 (neurofibromin 1)
- EDN1 (endothelin 1)
- OXGR1 (oxoglutarate receptor 1)
- PNMT (phenylethanolamine N-methyltransferase)
- PTGS2 (prostaglandin-endoperoxide synthase 2)
- EPHX2 (epoxide hydrolase 2)
- DECR1 (2,4-dienoyl-CoA reductase 1)
- MYOZ2 (myozenin 2)
- EDNRA (endothelin receptor type A)
- DNPEP (aspartyl aminopeptidase)
- HMOX1 (heme oxygenase 1)
- DHX15 (DEAH-box helicase 15)
- DBH (dopamine beta-hydroxylase)
- CARTPT (CART prepropeptide)
- PDGFA (platelet derived growth factor subunit A)
- MLPH (melanophilin)
- GPS1 (G protein pathway suppressor 1)
- APLNR (apelin receptor)
- KLK15 (kallikrein related peptidase 15)
- AVP (arginine vasopressin)
- MMP2 (matrix metallopeptidase 2)
- DNAH8 (dynein axonemal heavy chain 8)
- RND3 (Rho family GTPase 3)
- RNPEP (arginyl aminopeptidase)
- TH (tyrosine hydroxylase)
- GJA5 (gap junction protein alpha 5)
- SLC6A11 (solute carrier family 6 member 11)
- ATP2A2 (ATPase sarcoplasmic/endoplasmic reticulum Ca2+ transporting 2)
- CAT (catalase)
- AMT (aminomethyltransferase)
- DUOX1 (dual oxidase 1)
- THOP1 (thimet oligopeptidase 1)
- DUOX2 (dual oxidase 2)
- TGFB1 (transforming growth factor beta 1)
- RAMP3 (receptor activity modifying protein 3)
- CTSA (cathepsin A)
- SLC25A18 (solute carrier family 25 member 18)
- PPT2 (palmitoyl-protein thioesterase 2)
- TSN (translin)
- S100G (S100 calcium binding protein G)
- DDAH2 (DDAH family member 2, ADMA-independent)
- P4HTM (prolyl 4-hydroxylase, transmembrane)
- LAT (linker for activation of T cells)
- KCNA2 (potassium voltage-gated channel subfamily A member 2)
- SUMF1 (sulfatase modifying factor 1)
- ANPEP (alanyl aminopeptidase, membrane)
- PDXP (pyridoxal phosphatase)
- DCPS (decapping enzyme, scavenger)
- SLC22A6 (solute carrier family 22 member 6)
- POMC (proopiomelanocortin)
- COX4I1 (cytochrome c oxidase subunit 4I1)
- SPP1 (secreted phosphoprotein 1)
- RAMP2 (receptor activity modifying protein 2)
- MME (membrane metalloendopeptidase)
- CABIN1 (calcineurin binding protein 1)
- MUL1 (mitochondrial E3 ubiquitin protein ligase 1)
- NPR3 (natriuretic peptide receptor 3)
- MATN1 (matrilin 1)
- GABRG2 (gamma-aminobutyric acid type A receptor subunit gamma2)
- SCNN1B (sodium channel epithelial 1 subunit beta)
- CALCA (calcitonin related polypeptide alpha)
- CPA6 (carboxypeptidase A6)

Gene list: renovascular hypertension
